microRNA set: Cardiovascular
Species: Homo sapiens
Database: miEAA, MNDR precursor

microRNAs (20):
hsa-mir-126, hsa-mir-23a, hsa-mir-133a-1, hsa-mir-133a-2, hsa-mir-222, hsa-let-7c, hsa-mir-320a, hsa-mir-195, hsa-mir-125b-1, hsa-let-7b, hsa-mir-27a, hsa-mir-100, hsa-mir-24-1, hsa-mir-140, hsa-mir-214, hsa-mir-199a-1, hsa-mir-422a, hsa-mir-1-1, hsa-mir-103a-1, hsa-mir-191
